# GSK-554418A

Organism: Homo sapiens
Source: Probes & Drugs

Targets (6):
- CNR1 (cannabinoid receptor 1): biochemical pActivity 5.2
- CNR2 (cannabinoid receptor 2): biochemical pActivity 8.3; cellular pActivity 8.1
- CYP2C19 (cytochrome P450 family 2 subfamily C member 19): biochemical pActivity 4.39
- CYP2C9 (cytochrome P450 family 2 subfamily C member 9): biochemical pActivity 4.38
- CYP2D6 (cytochrome P450 family 2 subfamily D member 6 (gene/pseudogene)): biochemical pActivity 4.68
- CYP3A4 (cytochrome P450 family 3 subfamily A member 4): biochemical pActivity 4.62
